GO0044459 plasma membrane part
Homo sapiens, miEAA, miRWalk GO mature

microRNAs (25):
hsa-let-7c hsa-let-7c-5p hsa-let-7d-5p hsa-miR-1-3p hsa-miR-101-3p hsa-miR-125b-5p hsa-miR-128-3p hsa-miR-130b-3p hsa-miR-140-5p hsa-miR-142-3p hsa-miR-148a-3p hsa-miR-15a-5p hsa-miR-16-5p hsa-miR-192-5p hsa-miR-197-3p hsa-miR-204-5p hsa-miR-214-3p hsa-miR-223-3p hsa-miR-324-5p hsa-miR-331-3p hsa-miR-335-5p hsa-miR-484 hsa-miR-744-5p hsa-miR-92a-3p hsa-miR-98-5p
